microRNA set: GO0019827 stem cell maintenance
Species: Mus musculus
Database: miEAA, miRWalk GO mature

microRNAs (30):
- mmu-let-7a-5p
- mmu-let-7b-5p
- mmu-let-7c-5p
- mmu-miR-106a-5p
- mmu-miR-106b-5p
- mmu-miR-122-5p
- mmu-miR-125b-5p
- mmu-miR-134-5p
- mmu-miR-136-5p
- mmu-miR-137-3p
- mmu-miR-145a-5p
- mmu-miR-149-5p
- mmu-miR-153-3p
- mmu-miR-15a-5p
- mmu-miR-17-5p
- mmu-miR-181a-5p
- mmu-miR-1a-3p
- mmu-miR-20a-5p
- mmu-miR-24-3p
- mmu-miR-26a-5p
- mmu-miR-296-5p
- mmu-miR-30e-5p
- mmu-miR-324-3p
- mmu-miR-340-5p
- mmu-miR-363-3p
- mmu-miR-425-5p
- mmu-miR-470-5p
- mmu-miR-541-5p
- mmu-miR-9-5p
- mmu-miR-93-5p
